Organism: Sus scrofa
Source: Gene Ontology annotations
Aspect: biological process
Evidence codes: IBA biological aspect of ancestor; IEA electronic annotation

Genes annotated directly (4):
- ABCD3 (ATP binding cassette subfamily D member 3): involved in, IEA; IBA
- ABCD1 (ATP binding cassette subfamily D member 1): involved in, IBA; IEA
- ABCD4 (ATP binding cassette subfamily D member 4): involved in, IBA
- ABCD2 (ATP binding cassette subfamily D member 2): involved in, IBA

GO term: long-chain fatty acid import into peroxisome
The directed movement of a long-chain fatty acid into a peroxisome. A long-chain fatty acid has an aliphatic tail containing 13 to 22 carbons.
Identifier: GO:0015910
Synonyms: peroxisomal long-chain fatty acid import; peroxisomal long-chain fatty acid uptake
Parent terms: is a long-chain fatty acid transport; is a peroxisomal membrane transport; is a intracellular lipid transport; is a fatty acid transmembrane transport
